Signature: Breast_Creighton09_594genes
Species: Homo sapiens
Database: GeneSigDB
Description: Additional File 3a. The complete list of genes in the ER+/PR+ and ER?/PR? signatures ER-PR-_signature_down; if number in van't Veer 70-gene signature column is greater than zero  correlated with poor prognosis; if less than zero  correlated with good prognosis.
Tissue: Breast
Study organism: Human
Platform: affy_U133A
Source paper: PMID 18425577, TableS3a1

Genes (475):
SYTL2, EVL, G6PC3, RMDN3, LRRFIP1, SLC16A5, DNAAF4, UBL3, TSNAX, BBIP1, CSNK1A1, NINJ1, PRLR, NEK9, RAD17, GAPVD1, DNAAF11, CAMK2N1, OVOL2, FRYL, TJP3, CACNG4, XBP1, KDM4B, YTHDC1,
ENPP1, TBC1D9, LGALS8, SSH3, BHLHE40, GATAD1, TSPAN13, CDC50B, AKR7A3, TASOR, MLPH, CAMK2B, RMND5B, N4BP3, ELOVL2, PRR13, CGRRF1, RET, PSD4, PHF20, RPH3AL, DAZAP2, DHRS2, SETBP1, TCEAL4,
C5orf15, IFT140, RHOT1, FBXO38, FAM174B, LRRC17, TGOLN2, ODR4, MYO5C, SALL2, SCUBE2, AAGAB, BBOF1, RALGPS2, IGFBP2, AFF3, MNMIP1, MEIS3P2, SYBU, GPD1L, RAD50, BRAP, RETREG1, SHPK, DACH1,
CA12, COQ4, THG1L, TSPAN31, SLC19A2, ADCY1, NFS1, MYCBP, HAGH, FAM114A2, DRC3, GATA3, AMIGO2, TTC39A, NME3, PDCD4, SCCPDH, KIAA0232, UGCG, ITGB5, ZNF587, MZT2A, PANK3, ACTR8, TARBP2,
DEFA4, PDZK1, TPBG, CERS2, C1orf21, POLR2L, IRX5, EGLN2, LZTFL1, MATN3, GALNT6, DNAJC16, PTP4A2, DCAF11, GFRA1, SERINC3, IGF1R, PPP1R3C, NPEPPS, TMEM254, SUOX, LYRM9, AL928654.7, PPP6R3, IVD,
COASY, IL6ST, WWP1, NBEA, FMO5, TFF3, POLI, SREBF1, MAP3K12, DUSP4, CRYL1, IFT122, ORAI3, CYP4B1, RBM5, TSPAN1, SIAH2, CCDC170, CACNA2D2, CLSTN2, SIDT1, SNORA11, SIGIRR, ABCC8, SELENBP1,
TFF1, IQCK, AGTR1, NRIP1, KCNK15, TOGARAM1, MISP, SLC27A2, NPRL2, ECI1, TEX14, MYB, METRN, DLG5, LMAN2L, MFAP3, PRKAB1, IDUA, RAMP1, MYG1, SMAD3, SEMA3F, GOLGA1, RBKS, PLAT,
MSX2, ADCY9, CYB561D2, SAP18, ARFIP2, CISH, AP1G2, NQO1, KATNIP, DNASE1L2, POLD4, SLC16A6, ESR1, CPB1, AGR2, FBP1, NAA60, MREG, FRY, HEXIM1, DCAF10, MED13L, FBXL5, PIGT, STAU2,
DNAI7, HPN, ZSCAN32, GDF15, PPP1R26, LARP4, JADE2, DALRD3, BAIAP2, RETREG3, ANKRA2, HEBP1, DNALI1, CRNKL1, UBE3A, ACOX2, MARCHF8, MOAP1, NEBL, MZF1, HPGDS, STK32B, CTC-428G20.3, CTNND2, DMXL1,
GALNT10, CHRD, SPEF1, RALGAPB, CELSR1, BBS1, CCND1, KCND3, AL096870.1, TMBIM4, UTP14C, GLUL, GATA2, TMBIM6, TUFT1, PCSK6, MACIR, SKP1, EFHC1, SLC29A3, RABEP1, EFCAB11, GCC2, KCTD3, EAPP,
KMT5B, TNNT1, DNAJC12, CAP2, ZNF24, LMF1, TESMIN, REEP1, HSD17B8, AC040173.1, AP2B1, UBE2I, STUB1, GREB1, CIRBP, COL4A5, SDR39U1, GMPR2, SERPINA5, SEL1L, PAAF1, C12orf43, APBB2, ZNF516, AC005544.1,
ARL6IP4, VAV3, RNASE4, KHNYN, SRSF5, SLC22A5, RHOT2, ERLIN2, MIDEAS, NPDC1, MYLIP, ARL1, DNAAF1, WDR19, BLOC1S1, RGL2, CREBL2, ARL3, KIAA0319L, ATP5MC2, APBB3, EEF1A2, COQ8A, SLC39A6, WBP1L,
CCNG2, INPP5J, ASB13, NDUFAF1, REEP5, RHOH, RMND1, SCAMP1, C4B, VPS37C, NECTIN2, F7, DBNDD2, GAMT, MZT2B, SLC67A1, GLT8D1, SLC44A4, UBE2B, FUT8, RP11-468E2.1, ELOVL5, HPX, NBR1, AC139495.1,
COA3, BCL2, CD2BP2, SAXO6, U4, TCTN1, RAB17, HMGCL, NHERF1, TMED7, GPRC5A, RAB26, CAMLG, MAPT, ABAT, GOLGB1, CHST15, RARA, FLNB, GEMIN8, HEMK1, TUBGCP4, SPCS1, ZNF280D, BCAM,
ALKBH1, BTG2, SYT1, GLI3, SCNN1A, BCAS1, KCNE4, KIAA0040, GUSBP3, ATP8A2, ZNF625, FAM120A, SLC7A8, ADRA2A, COX6C, CNNM3, MLH3, KLHDC2, PIERCE1, SURF1, HSPA2, TOX4, TNS2, RBM47, HSPB8,
IGFBP4, ANXA9, KIFBP, HHAT, LRBA, NDFIP1, ZNF264, TSC22D3, PFDN5, NAT1, FAM234B, CPEB3, NKAIN1, ZNF552, PATJ, SDC4, CSAD, REPS2, IKBKB, INPP4B, CARD14, SULT1A1, CACNA1D, NFATC4, MAST4,
CYB5A, RAB11FIP3, SRP54, AREG, TLE3, MICOS10P1, ROGDI, OCEL1, RAI2, B3GNT1, NECAB3, AMFR, BECN1, CARD10, EIF4B, MCCC2, KCNJ3, CYP2B6, DCAF16, FAAH, FOXA1, P4HTM, LDLRAD4, ZNF688, TM7SF2,
CHAD, TPCN1, PIGQ, ZC3H14, LRIG1, MAGED2, EOLA2, IRS1, CHMP2A, GSTZ1, TRIM8, ITPR1, ATP7B, RHOB, ALDH6A1, BRD3OS, HARS2, EXOC2, DHCR24, FDXR, ASAH1, KRT18, PEX11A, MEAF6, GIN1,
SEMA3B, ERBB4, NOVA1, ABLIM3, KAT6B, SNRNP35, STC2, MRPS27, ZMYND10, ABHD14A, MRPS30, AC110619.2, SPDEF, VAMP2, PLEKHF2, WFS1, CBFA2T3, IFT88, ADIRF, DCPH1, STRN3, EML2, ANTKMT, ST6GALNAC2, MINDY1
